Organism: Danio rerio
Source: singleCellBase
Tissue: Retina

Markers, PMID 32699896 (1):
- CrxScrt2

Cell type: Rpc d, Retina
Papers: Different lineage contexts direct common pro-neural factors to specify distinct retinal cell subtypes
